# Emedastine H1-Antihistamine Action

Organism: Homo sapiens
Source: PathWhiz, Enrichment Map gene sets

Genes (8):
- GNG2 (G protein subunit gamma 2)
- PLCB1 (phospholipase C beta 1)
- GNB1 (G protein subunit beta 1)
- ITPR1 (inositol 1,4,5-trisphosphate receptor type 1)
- NFKB1 (nuclear factor kappa B subunit 1)
- HRH1 (histamine receptor H1)
- PRKCB (protein kinase C beta)
- GNAQ (G protein subunit alpha q)

Identifier: PW061990
